# negative regulation of microglial cell mediated cytotoxicity (GO:1904150)

Organism: Homo sapiens
Source: miEAA, GO Annotations indirect mature

microRNAs (1):
- hsa-miR-296-3p
